Organism: Arabidopsis thaliana
Source: AGRIS AtRegNet

Confirmed direct targets, PMID 25533953 (1):
- PHV (Homeobox-leucine zipper family protein / lipid-binding START domain-containing protein)

Transcription factor: NF-YB12 (AT5G08190)
